# Actin-Accumulation Myopathy

Organism: Rattus norvegicus
Source: Rat Genome Database disease ontology annotations
Evidence codes: ISO sequence orthology

Genes annotated directly (3):
- Acta1 (actin, alpha 1, skeletal muscle): ISO from ClinVar PMID:10508519
- Kbtbd13 (kelch repeat and BTB domain containing 13): ISO from ClinVar PMID:25741868
- Col4a1 (collagen type IV alpha 1 chain): ISO from ClinVar PMID:25741868

Identifier: DOID:9007077
Synonyms: Actin Filament Aggregate Myopathy; Actin Myopathy; Congenital Myopathy with Excess of Thin Filaments
Parent terms: is a congenital structural myopathy
